# Human papillomavirus type 43 E1 protein (gene: E1)

Organism: Homo sapiens
Source: Enrichr library Virus-Host PPI P-HIPSTer 2020
Set type: human proteins that interact, or are predicted to interact, with a virus or viral protein
Resource: http://phipster.org/

Genes (25):
- ATM (ATM serine/threonine kinase)
- BRCA1 (BRCA1 DNA repair associated)
- ELAVL1 (ELAV like RNA binding protein 1)
- FN1 (fibronectin 1)
- GRB2 (growth factor receptor bound protein 2)
- ITGA4 (integrin subunit alpha 4)
- NPM1 (nucleophosmin 1)
- SFN (stratifin)
- SQSTM1 (sequestosome 1)
- SRC (SRC proto-oncogene, non-receptor tyrosine kinase)
- STAT1 (signal transducer and activator of transcription 1)
- STAT3 (signal transducer and activator of transcription 3)
- SUMO1 (small ubiquitin like modifier 1)
- TAP2 (transporter 2, ATP binding cassette subfamily B member)
- TERF1 (telomeric repeat binding factor 1)
- TERF2 (telomeric repeat binding factor 2)
- TK1 (thymidine kinase 1)
- VCAM1 (vascular cell adhesion molecule 1)
- VCP (valosin containing protein)
- YWHAB (tyrosine 3-monooxygenase/tryptophan 5-monooxygenase activation protein beta)
- YWHAE (tyrosine 3-monooxygenase/tryptophan 5-monooxygenase activation protein epsilon)
- YWHAG (tyrosine 3-monooxygenase/tryptophan 5-monooxygenase activation protein gamma)
- YWHAH (tyrosine 3-monooxygenase/tryptophan 5-monooxygenase activation protein eta)
- YWHAQ (tyrosine 3-monooxygenase/tryptophan 5-monooxygenase activation protein theta)
- YWHAZ (tyrosine 3-monooxygenase/tryptophan 5-monooxygenase activation protein zeta)
